Organism: Mus musculus
Source: DIANA-TarBase v9

Targets supported by HITS-CLIP (1):
- Setd5 (SET domain containing 5)

microRNA: mmu-miR-6929-3p
